Signature: StemCell_Chau09_160genes
Species: Homo sapiens
Database: GeneSigDB
Description: Supplementary Table 1. Gene list
Tissue: Stem Cell
Study organism: Human
Platform: Affymetrix Tiling array
Source paper: PMID 19190338, SuppTable11

Genes (141):
ABCA12, ACKR3, ACTA2, AEN, AK4, AK7, AKR1C1, ALDH5A1, ALDH6A1, ALOX5, AMDHD1, ANXA13, ANXA4, ASCC3, ATOH8, BAX, BBC3, BCAS4, BIRC7, BTG2, C11orf96, C4BPA, CCNG1, CCNG2, CD70,
CDKN1A, CILK1, CMBL, COBL, COL4A4, CPB2, CROT, CRYAB, CRYM, CYFIP2, CYP4F2, CYS1, DCP1B, DDB2, DGKA, DOCK8, DRAM1, DUSP2, EBI3, EDN1, ESAM, ETNPPL, FAM3B, FAS, FDXR,
GADD45A, GAL3ST4, GBP3, GCA, GDF15, GREM1, GSN, GSTA1, HHAT, HSPA4L, IGFBP7, INHBB, INPP5D, INSIG1, IP6K3, JDP2, KDSR, LCA5, LIMK1, LOXL2, LRATD2, LRRC58, MEOX1, MIB1, MIMS2,
MT2A, MYO6, NEGR1, NEURL1B, NIBAN1, NUCKS1, NUPR1, ORAI3, PAG1, PCMTD1, PHLDA3, PIDD1, PIK3IP1, PLCL1, PLCXD3, PRKAR1A, PROM1, PSTPIP2, PTBP2, PTP4A1, PTPRN2, RASD1, RDX, REEP2, RETREG1,
RGMA, RPS26, RPS27L, RPS6KA3, RRM2B, RSPH1, RYR3, SCN4B, SDC1, SERPINA7, SESN1, SESN2, SLC1A2, SLC39A11, SLCO4C1, SORD, SPATA18, STOM, SULF2, TAFA5, TAPT1, TFCP2L1, TFDP1, TGFA, TIGAR,
TM7SF3, TMSB4X, TNFRSF10B, TNFRSF11B, TNFRSF14, TP53, TP53INP1, TPM1, TRIM22, TRIM48, TUBB2B, UBXN4, VPS13C, XDH, ZBTB41, ZMAT3
